Set: RNAiScreen 19345177
Species: Mus musculus
Database: Enrichr library ESCAPE
Study: PMID:19345177
Set type: gene sets from embryonic stem cell studies: binding targets, perturbation responses, interactions and screen hits
Resource: http://www.maayanlab.net/ESCAPE/

Genes (208):
Apc, Rere, Bcl9l, Arl8a, Pik3r1, Gchfr, Gucy1a1, Hars1, Cldn7, Scgn, Prkcz, Tmem138, Etv1, Hagh, Mkks, Cxxc1, Med14, 5330431K02Rik, Ctr9, Ahnak, Ahsp, Nucleolin, Cnpy2, Foxp3, Atp2c1,
Htra1, SA1, AI836003, Tcf12, Lin54, Zbtb37, Pcbd1, Bach2, Gpt, Atn1, Ciita, Aasdh, Ptbp1, NFSD2, Map3k7, Acot11, LOC269796, Nova1, C230076A16Rik, Sox2, Marcksl1, Igfbp3, Calm3, Ccnk, Cpsf3,
Nudt3, Npc2, Mtrfr, Skic8, Iws1, Mcrs1, Pten, Slc25a35, Hipk1, Cep41, Acadsb, Tmem52, Trappc6a, Thbs3, Vti1a, Hoxc9, AK085417, Myh9, Hspb7, 1700001K23Rik, Cysrt1, Cdh13, BC031353, Phf23, Wdr59,
Ube2m, Hopx, Fzd10, Socs4, Lifr, D130020L05Rik, Pnck, Khsrp, Pou5f1, Fmo1, Cfap70, Pdlim2, Rnf20, N4bp2l1, Zfp114, Xpnpep3, Setd1b, Rp9, Rhoc, Ina, Irak1bp1, 9030425L15Rik, Hexim1, Slain1, CALP-PENDING,
4930447C04Rik, Nfix, Rif1, Mrpl55, Rtf1, Micos13, Hmcn2, Gpr137c, Zbtb16, Bcorl1, Myl10, Ift122, Cnot1, Stat3, Mims1, Pwwp3b, Med31, Cep350, Gng5, Ctdspl, Slain2, Wnk4, Pgap2, Dusp3, St8sia4,
Spred2, Mogat1, Ccdc15, Foxp1, Safb2, LSM10-PENDING, 5830408B19Rik, Liph, Mrps30, Adat3, LOC213783, Bpnt2, Pdk1, Klc3, Plrg1, Elapor2, Zfp689, RNF37-PENDING, Thoc2, 1700020K04Rik, Nbdy, Wdr5, Fbxo5, Glis3, Thoc1,
Ppp4r2, Kif11, Cd22, Tspyl4, Ncapg2, Acsm2, Mycbp2, A630078F23Rik, Nudt18, Mrpl38, Creg1, Nphp4, BC018507, Cux1, Drd2, PAG-PENDING, Rrp7a, Vangl1, Prpf40b, Sem1, Rnf2, Sfrp4, Usp31, Jph4, Prkag1,
Ice1, Ly9, Usp19, Txnip, ADENOSINEKINASE, Mir124-2hg, Cpeb4, MCSC-PENDING, Tshb, Rmnd5a, Fastkd3, Pcid2, Efr3b, Dph1, Zbtb20, 1700001J04Rik, Kcnh1, Cdh4, Fip1l1, Cfap126, Laptm5, Ascc1, CYCLINFOLDPROTEIN1, Ubxn2b, Kdm5a,
Pptc7, Ell2, A730003J17, Rpa3, Ndufs2, Nfya, Eif4e, B930053N05Rik
